# M1 macrophage, Blood, Non-small Cell Lung Cancer

Organism: Mus musculus
Source: CellMarker 2.0
Tissue: Blood
Condition: Non-small Cell Lung Cancer

Marker genes (2):
- Cd86 (CD86 antigen): experiment (PMID 35194016)
- Nos2 (nitric oxide synthase 2, inducible): reported as iNOS; experiment (PMID 35194016)

Cell Ontology: CL:0000863
Papers: Targeting polarized phenotype of microglia via IL6/JAK2/STAT6 signaling to reduce NSCLC brain metastasis. Signal transduction and targeted therapy 2022 (PMID 35194016)
